# phosphatidylethanolamine metabolic process

Organism: Canis lupus familiaris
Source: Gene Ontology annotations
Aspect: biological process
Evidence codes: IEA electronic annotation

The chemical reactions and pathways involving phosphatidylethanolamine, any of a class of glycerophospholipids in which a phosphatidyl group is esterified to the hydroxyl group of ethanolamine. It is a major structural phospholipid in mammalian systems. It tends to be more abundant than phosphatidylcholine in the internal membranes of the cell and is an abundant component of prokaryotic membranes.

Genes annotated directly (3):
- PLA2G10 (phospholipase A2 group X): involved in, IEA
- PLA2G2D (phospholipase A2 group IID): involved in, IEA
- PLA2G3 (phospholipase A2 group III): involved in, IEA

Further genes annotated to more specific terms (17):
A0A8I3N3D5 ALOX15 CEPT1 CHKA CHKB ETNK1 ETNK2 NAPEPLD PCYT2 PISD PLA2G15 PLA2G4E PLAAT1 PLAAT3 PLAAT4 PLAAT5 SELENOI

Identifier: GO:0046337
Synonyms: phosphatidylethanolamine metabolism
Parent terms: is a glycerophospholipid metabolic process
Child terms with annotated genes: phosphatidylethanolamine biosynthetic process (9); phosphatidylethanolamine catabolic process (1); N-acylphosphatidylethanolamine metabolic process (7)
